Organism: Gallus gallus
Source: miEAA, GO Annotations indirect mature

microRNAs (2):
- gga-miR-23b-5p
- gga-miR-199-5p

microRNA set: regulation of microtubule polymerization or depolymerization (GO:0031110)
